# Vertebral, Cardiac, Renal, and Limb Defects Syndrome 3

Organism: Rattus norvegicus
Source: Rat Genome Database disease ontology annotations
Evidence codes: ISO sequence orthology

Genes annotated directly (1):
- Nadsyn1 (NAD synthetase 1): ISO from OMIM; ISO from ClinVar PMID:12547821

Identifier: DOID:9008333
Synonyms: congenital NAD deficiency disorder 3; NADSYN1-RELATED CONDITION; VCRL3
Parent terms: is a Vertebral, Cardiac, Renal, and Limb Defects Syndromes
